# psychomotor behavior

Organism: Bos taurus
Source: Gene Ontology annotations
Aspect: biological process
Evidence codes: IEA electronic annotation

The specific behavior of an organism that combines cognitive functions and physical movement. For example, driving a car, throwing a ball, or playing a musical instrument.

Genes annotated directly (2):
- C5H12orf57 (chromosome 5 C12orf57 homolog): involved in, IEA
- GRPR (gastrin releasing peptide receptor): involved in, IEA

Identifier: GO:0036343
Parent terms: is a motor behavior
